# ML003

Organism: Homo sapiens
Source: Probes & Drugs

Targets (6):
- SMN1 (survival of motor neuron 1, telomeric): biochemical pActivity 4.8
- LMNA (lamin A/C): biochemical pActivity 4.85
- NPC1 (NPC intracellular cholesterol transporter 1): biochemical pActivity 5.6
- RAB9A (RAB9A, member RAS oncogene family): biochemical pActivity 5.45
- RORC (RAR related orphan receptor C): biochemical pActivity 5.52
- NPSR1 (neuropeptide S receptor 1): biochemical pActivity 5.2
